# Adrenoceptors

Organism: Rattus norvegicus
Source: Reactome, Enrichment Map gene sets
Note: members projected from human orthologs

Genes (9):
Adrb2, Adra1d, Adrb1, Adra1b, Adra1a, Adra2a, Adra2b, Adrb3, Adra2c

Identifier: R-RNO-390696.1
